Phenotype: resistance to phenylarsine oxide
Species: Schizosaccharomyces pombe
Database: PomBase single-locus phenotype annotations
Description: An increased chemical resistance phenotype observed in the vegetative growth phase of the life cycle in which cells grow in the presence of a higher concentration of phenylarsine oxide than normal.
Identifier: FYPO:0004398
Synonyms: resistance to phenylarsine oxide during vegetative growth; resistant to phenylarsine oxide
Parent terms: is a increased resistance to chemical during vegetative growth

Genes whose perturbation gives this phenotype (2):
- pyk1 (pyruvate kinase): pyk1-T343A (amino_acid_mutation, Not assayed or wild type, cell growth assay) PMID:32319721
- psk1 (serine/threonine protein kinase S6K family Psk1): psk1- (disruption, Knockdown, cell growth assay) PMID:8529881
